CDC45 (cell division cycle 45)
Homo sapiens, TransmiR v3, ChIP-seq

Level 1: binding at a predicted promoter (13):
- hsa-mir-10396a
- hsa-mir-10396b
- hsa-mir-10401
- hsa-mir-12136
- hsa-mir-1302-10
- hsa-mir-1302-2
- hsa-mir-1302-3
- hsa-mir-3648-1
- hsa-mir-3648-2
- hsa-mir-6724-1
- hsa-mir-6724-3
- hsa-mir-6859-2
- hsa-mir-8078

Level 2: binding at a promoter supported by high-throughput data (4):
hsa-mir-5089 hsa-mir-6859-3 hsa-mir-4485 hsa-mir-6859-1
